# chloroplast thylakoid membrane protein complex

Organism: Arabidopsis thaliana
Source: Gene Ontology annotations
Aspect: cellular component
Evidence codes: IBA biological aspect of ancestor; IDA direct assay; IMP mutant phenotype; ISS sequence or structural similarity

A protein complex that is part of a chloroplast thylakoid membrane.

Genes annotated directly (6):
- CCL (CCR-like protein): part of, IMP PMID:26941088
- FNR1 (ferredoxin-NADP[+]-oxidoreductase 1): part of, ISS; IBA
- FNR2 (ferredoxin-NADP[+]-oxidoreductase 2): part of, ISS; IBA
- PPL1 (PsbP-like protein 1): part of, IDA PMID:32277833
- Tic62 (NAD(P)-binding Rossmann-fold superfamily protein): part of, ISS
- TROL (thylakoid rhodanese-like protein): part of, ISS

Further genes annotated to more specific terms (12):
NPQ4, LHCB2.2, PSAK, LIL3:2, LHCB5, LHCB2.1, LHCB3, PSI-P, PSAG, LHCB2.3, LIL3:1, NPQ1

Identifier: GO:0098807
Parent terms: is a membrane protein complex; part of chloroplast thylakoid membrane
Child terms with annotated genes: thylakoid light-harvesting complex (8); chloroplast photosystem I (3); chloroplast photosystem II (1)
